Gene list: diabetes, type 2; hypertension
Species: Homo sapiens
Database: Harmonizome dataset GAD Gene-Disease Associations
Description: disease cluster belonging to disease group metabolic (Genetic Association Database)
Set type: disease
Association: gene-disease associations curated from genetic association studies
Measurement: genetic association by data aggregation from genome-wide association and other genetic association studies

Genes (7):
ACE, AGTR1, GHRL, GNB3, PCSK1, PIK3R1, RETN
